Gene list: MOGGUVW
Species: Homo sapiens
Database: Harmonizome dataset CCLE Cell Line Gene Expression Profiles
Description: disease: astrocytoma, anaplastic (Cell Line Ontology, CLO_0007818)
Set type: cell line
Association: gene-cell line associations by differential expression of gene across cell lines
Measurement: gene expression by microarray

High expression (126):
AHSA1, VIPAS39, C19orf53, NME7, PLOD1, CHRDL1, GPN1, KIAA1210, ZCCHC12, CCL26, RTL3, BCHE, CPXCR1, SLN, MYL1, OTOGL, CDH9, PCDH10, CA9, HCRTR2, PPID, COA1, EPHA6, SOX18, ADPRS,
ENPP1, FOXR2, ROS1, ZNF883, EIF2B2, PEX6, TOR1B, CIAO2B, LOC284950, RERGL, PWRN1, DYNC1LI2, DNAJA1, WDR3, LINC00317, C7orf25, TBX15, RNF25, EIF3I, DPH2, LOC152225, HSPA4L, MEOX2, PGRMC1, TXLNB,
PPP4R3C, TMPRSS15, UBL7, APCDD1L, ALKBH1, EIF4E2, AXDND1, TMEFF2, DNAJB5, KIAA2013, GPN2, BMP5, ZNF229, FAM225A, TCEANC2, PLRG1, AFG2A, UTP6, NHERF2, LYPLA2, LOC100505811, DGKB, SYNJ2BP, LOC151121, DNAH11,
ECSCR, TRMT6, GNAI3, LINC00619, GABRA3, EXOSC3, RGS3, EXTL2, EMC7, PURB, THUMPD3, TYW3, TMEM63C, CD276, HTR1F, SLIRP, TENM1, STK16, PGF, PRPF4, STAMBP, BCS1L, AMPD2, ELOA, CSF1R,
PTPRD, TNFRSF9, MAGEB2, OST4, CDC40, PFDN6, TXNDC12, NAA11, B3GNT9, SPTLC3, DHRS2, LRRIQ3, IPO13, LINC00545, ITGA5, CCDC102B, MOGS, SERPINH1, TSR1, TAFA2, TMEM117, RUNX2, LOXL1, SNW1, IL23R,
NRAS

Low expression (318):
KIAA0087, MAS1L, LOC284788, TRIM61, SPART-AS1, VSIG4, CPNE9, CFTR, FCAMR, FCER1A, DNAJB13, CACNA1D, SDK2, JMJD4, SLC12A7, CACNG8, ALOXE3, ARVCF, TNP2, SHBG, PPP2R5A, FAAH, POU3F3, LOC100506489, RCCD1,
BARX1, SLC5A10, LOC440981, NVL, MYO15A, PLCH2, LOC143188, BBS1, ZNF876P, CFAP52, RPTN, AFF2, HPS1, CACNG3, ZBTB7C-AS2, TM4SF4, XPA, GPR26, LRRC56, ADPRHL1, NXPH4, EXOC8, SPEF1, F2, DGCR5,
DRD5, BIN2, LINC03122, AMELY, CARD11, PRSS55, CCR4, AGAP2, RNF149, ZMAT4, TPSD1, PRLHR, CCDC33, GAPT, CDKL2, RAB9BP1, RCOR3, ATP1A4, FAM193B, NAPSA, GGTA1P, CSF3, HOXA6, SPZ1, MYEOV,
USP49, IFNA6, GABBR2, TATDN3, COLQ, SCT, RTBDN, PACS2, TPT1-AS1, FN3K, IGKV4-1, PP12719, VWA3A, RNF187, FAM149A, FCN1, LOC93432, LINC03040, CARNS1, GLUD2, RAB3GAP2, CNIH2, MCHR2, GP2, CD248,
CDC50B, RBM26-AS1, CCK, BEND2, BAG5, DYNC1I1, PMFBP1, FTH1, NUP133, CMTM7, CASTOR3P, PAX2, CHCT1, FTCDNL1, TRIM11, TRAPPC9, CDKN2A-AS1, CDK5R2, ATP5MJ, WDR87, AIFM3, FOXC2, ERICH1, LOC100652999, CAPN3,
IQCB1, TSPEAR, P2RX1, SAR1B, PAXX, STX17, WNT11, SULT2B1, UNC13A, TRPA1, HP, TBX10, PSORS1C2, SDE2, ADAM7, MRPL55, IGSF11-AS1, NAALADL1, ZDHHC8BP, WDR93, ZNF414, XPNPEP2, TNNC2, CHRNA10, FITM1,
LOC441204, SCN8A, ZNF189, CIBAR1-DT, P2RY13, ZMYM2, C1QTNF12, IBA57, ZSCAN1, LINC02905, ALDH4A1, ZFHX2, SOFU1, ESR2, KLK1, HCN4, LINC00208, SKP1, DIO3, ELFN1, ZNF154, SPEF2, ZNF329, KCTD4, BPIFB6,
RAB25, HCG27, KRTAP4-5, SPI1, ABCG8, SPATA46, DNAAF11, MUC20, KIF6, BAIAP2L2, BAG1, PIWIL1, FAM124A, MGMT, PADI1, HNRNPL, ITIH3, ANKDD1A, STAG2, CPLX1, FHIT, DNAH10, AQP6, EFCAB6, DQX1,
DOK7, TRIM31, LOC100128239, SPATA32, LTBR, KLLN, MYH7B, ACSM1, TTC12, PTK6, FAM53A, SLC5A8, KCNH4, ARF1, TMCO2, SFTPC, FSCN2, LHCGR, CAV3, TRBV7-8, GJD4, PCDH11X, SCAF4, ZNF461, KCNJ3,
PIN1P1, FUT7, EFCC1, FSAF1, IFT140, HOXA11, DISC1, DLGAP1, MPL, CD80, PPP1R13B, PCF11, GPR82, CTRC, APOA5, SOX21, GUCY1A1, RTN4RL1, ATP8B5P, LYLDT1, SETD3, LOC100507291, SNUPN, VRTN, DMBX1,
SMTNL2, UMODL1, SIPA1L3, MOBP, SCGN, ACSBG1, ANGEL2, GDF5, CIMAP3, CDAN1, GZMK, LRRC4, KCNH6, KRT32, BARX2, MXD3, NAA16, ABCB10, MSMB, OR4N4, SHISA7, MROH8, ABCA9, ITGA2B, RAVER2,
ZDHHC23, CD79B, TAS2R10, THEM6, CDH26, ASPG, KCNC1, CDNF, HOXD9, TMOD1, ZNF563, PRPH2, C8A, HES5, FRAS1, DTX1, C3orf22, TTLL10, LOC100505478, LRRN2, SYNDIG1L, BIRC7, CST13P, SCN7A, QRICH2,
TMEM132E, MYCNOS, JAKMIP3, RNF39, FOXL1, ZNF48, TMEM198, ATP9B, PLG, INSR, GNPAT, ZNF865, IMPG1, FREY1, MYOZ1, STK26, CALR3, FOXN4
